Set: GOBP_HEMATOPOIETIC_STEM_CELL_MIGRATION
Species: Homo sapiens
Database: MSigDB 2026.2.Hs, GO biological process
Description: hematopoietic stem cell migration
Exact source: GO:0035701

Members (7):
BCL11B, CCR2, GAS6, GPLD1, JAM2, JAM3, PTPRC
